Organism: Homo sapiens
Source: Enrichr library DisGeNET
Set type: genes associated with a disease
Resource: https://www.disgenet.org

Genes (21):
- MIR34A (microRNA 34a)
- ILK (integrin linked kinase)
- WLS (Wnt ligand secretion mediator)
- TXNDC12 (thioredoxin domain containing 12)
- NT5E (5'-nucleotidase ecto)
- JAK2 (Janus kinase 2)
- ABCG2 (ATP binding cassette subfamily G member 2 (JR blood group))
- MIF (macrophage migration inhibitory factor)
- ABCC1 (ATP binding cassette subfamily C member 1 (ABCC1 blood group))
- MARCKSL1 (MARCKS like 1)
- CD59 (CD59 molecule (CD59 blood group))
- TYK2 (tyrosine kinase 2)
- MCAM (melanoma cell adhesion molecule)
- XPC (XPC complex subunit, DNA damage recognition and repair factor)
- BRAF (B-Raf proto-oncogene, serine/threonine kinase)
- PRDX1 (peroxiredoxin 1)
- SOAT1 (sterol O-acyltransferase 1)
- TP53 (tumor protein p53)
- KRT17 (keratin 17)
- OGG1 (8-oxoguanine DNA glycosylase)
- KRAS (KRas proto-oncogene, GTPase)

Gene set: Gallbladder adenocarcinoma
